GO term: protein localization to basolateral plasma membrane
Species: Gallus gallus
Database: Gene Ontology annotations
Description: Any process in which a protein is transported to, or maintained in, basolateral regions of the plasma membrane.
Identifier: GO:1903361
Synonyms: basolateral protein localization; protein localisation in basolateral plasma membrane; protein localisation to basolateral plasma membrane; protein localization in basolateral plasma membrane
Parent terms: is a protein localization to membrane; is a protein localization to cell periphery
Aspect: biological process
Evidence codes: ISS sequence or structural similarity

Genes annotated directly (1):
- RAB10 (RAB10, member RAS oncogene family): involved in, ISS
